GO term: thioredoxin-dependent peroxiredoxin activity
Species: Caenorhabditis elegans
Database: Gene Ontology annotations
Description: Catalysis of the reaction: [thioredoxin]-dithiol + a hydroperoxide = [thioredoxin]-disulfide + an alcohol + H2O.
Identifier: GO:0140824
Parent terms: is a peroxiredoxin activity
Aspect: molecular function
Evidence codes: EXP inferred from experiment; IDA direct assay; IEA electronic annotation; ISS sequence or structural similarity

Genes annotated directly (2):
- prdx-3 (putative peroxiredoxin prdx-3): enables, IEA; ISS
- prdx-2 (Peroxiredoxin prdx-2): enables, EXP PMID:15099742; IDA PMID:15099742; IEA
